Organism: Mus musculus
Source: Rat Genome Database disease ontology annotations
Evidence codes: IAGP association of genotype and phenotype; ISO sequence orthology

Genes annotated directly (1):
- Slc25a12 (solute carrier family 25 (mitochondrial carrier, Aralar), member 12): IAGP from MouseDO; ISO from CTD; ISO from OMIM; 1 more

Disease: developmental and epileptic encephalopathy 39
A developmental and epileptic encephalopathy characterized by global developmental delay apparent in early infancy, early-onset seizures, hypotonia, poor motor function, and hypomyelination in the brain that has material basis in mutation in the SLC25A12 gene on chromosome 2q31.
Identifier: DOID:0080349
Synonyms: AGC1 deficiency; aspartate-glutamate carrier 1 deficiency; DEE39; early infantile epileptic encephalopathy 39; EIEE39; epileptic encephalopathy with global cerebral demyelination
Parent terms: is a early infantile epileptic encephalopathy; is a autosomal recessive disease; is a developmental and epileptic encephalopathy; is a mitochondrial metabolism disease; is a Hereditary Central Nervous System Demyelinating Diseases
